leading strand elongation (GO:0006272)
Mus musculus, miEAA, GO Annotations indirect mature

microRNAs (4):
- mmu-miR-133a-3p
- mmu-miR-1a-3p
- mmu-miR-206-3p
- mmu-miR-376a-3p
